PMC2749258__F3
Homo sapiens, Harmonizome dataset PFOCR Pathway Figure Associations 2023

Approaches to biomarkers in human colorectal cancer (Pathway Figure Optical Character Recognition, )

Study: PMC2749258
Link: https://pfocr.wikipathways.org/figures/PMC2749258__F3.html
Set type: pathway

Genes (25):
APC, BCL9, BMP4, CD44, DAB2, ENC1, ERBIN, FRAT1, GSK3B, LRP5, MAP3K7, MMP26, MMP7, MSH2, NLK, NRCAM, PYGO2, RUVBL1, RUVBL2, TAB1, TCF4, TCF7L2, USF2, WIF1, WNT1
